Organism: Mus musculus
Source: MSigDB 2026.2.Mm, GO biological process

Members (8):
- Ano7 (anoctamin 7)
- Stxbp1 (syntaxin binding protein 1)
- Ano4 (anoctamin 4)
- Ano3 (anoctamin 3)
- Syt1 (synaptotagmin I)
- Ano6 (anoctamin 6)
- Plscr4 (phospholipid scramblase 4)
- Ano9 (anoctamin 9)

Gene list: GOBP_CALCIUM_ACTIVATED_PHOSPHOLIPID_SCRAMBLING
calcium activated phospholipid scrambling
Exact source: GO:0061588
